# positive regulation of leukocyte chemotaxis

Organism: Bos taurus
Source: Gene Ontology annotations
Aspect: biological process
Evidence codes: IEA electronic annotation; ISS sequence or structural similarity

Any process that activates or increases the frequency, rate, or extent of leukocyte chemotaxis.

Genes annotated directly (4):
- EDN2 (endothelin 2): involved in, IEA
- F2RL1 (F2R like trypsin receptor 1): involved in, IEA
- PTN (pleiotrophin): involved in, ISS
- ZNF580 (zinc finger protein 580): involved in, IEA

Further genes annotated to more specific terms (34):
A0AAA9TJD5, ADAM10, ADAM17, AIF1, C1QBP, CCL3, CCL5, CCR1, CCR2, CCR6, CD74, CMKLR1, CREB3, CX3CR1, CXCL10, CXCL17, DNM1L, IL23A, LGMN, LOC529196, MCU, MSTN, NCKAP1L, OXSR1, PGF,
PTK2B, RAC1, RIPOR2, S100A14, SWAP70, VEGFA, VEGFB, WNK1, WNT5A

Identifier: GO:0002690
Synonyms: positive regulation of immune cell chemotaxis; positive regulation of leucocyte chemotaxis; up regulation of leukocyte chemotaxis; up-regulation of leukocyte chemotaxis; upregulation of leukocyte chemotaxis
Parent terms: is a positive regulation of leukocyte migration; is a regulation of leukocyte chemotaxis; is a positive regulation of chemotaxis
Regulates: positively regulates leukocyte chemotaxis
Child terms with annotated genes: positive regulation of macrophage chemotaxis (4); positive regulation of mast cell chemotaxis (4); positive regulation of granulocyte chemotaxis (9); positive regulation of monocyte chemotaxis (11); positive regulation of lymphocyte chemotaxis (9); positive regulation of dendritic cell chemotaxis (2)
